Organism: Drosophila melanogaster
Source: Gene Ontology annotations
Aspect: molecular function
Evidence codes: IBA biological aspect of ancestor; IDA direct assay; IEA electronic annotation

Genes annotated directly (2):
- Ect3 (Ectoderm-expressed 3): enables, IEA; IBA
- Gal (beta galactosidase): enables, IDA; IEA; IBA

GO term: beta-galactosidase activity
Catalysis of the hydrolysis of terminal, non-reducing beta-D-galactose residues in beta-D-galactosides.
Identifier: GO:0004565
Parent terms: is a galactosidase activity
